Organism: Homo sapiens
Source: Gene Ontology annotations
Aspect: biological process
Evidence codes: IDA direct assay; IEA electronic annotation; IMP mutant phenotype

Genes annotated directly (12):
- ADAR (adenosine deaminase RNA specific): acts upstream of or within, IDA PMID:23622242 | involved in, IEA
- TSNAX (translin associated factor X): involved in, IDA PMID:21552258
- AGO1: involved in, IDA PMID:19966796; IEA
- TARBP2: involved in, IDA PMID:15973356; IDA PMID:18178619; IDA PMID:23661684; IEA
- TSN (translin): involved in, IDA PMID:21552258
- PRKRA (protein activator of interferon induced protein kinase EIF2AK2): involved in, IDA PMID:23661684; IEA
- AGO4: involved in, IDA PMID:19966796; IEA
- DHX9 (DExH-box helicase 9): involved in, IMP PMID:17531811
- DICER1 (dicer 1, ribonuclease III): involved in, IDA PMID:15973356; IDA PMID:18178619; IDA PMID:23661684
- CLP1 (cleavage factor polyribonucleotide kinase subunit 1): involved in, IDA PMID:17495927; IEA
- AGO3: involved in, IDA PMID:19966796; IEA
- AGO2: involved in, IDA PMID:19701182; IDA PMID:19966796; IEA

Complexes and other annotated entities (2):
- RISC-loading complex, PRKRA variant: involved in, IDA PMID:23661684
- RISC-loading complex, TARBP2 variant: involved in, IDA PMID:18178619; IDA PMID:23661684

GO term: RISC complex assembly
The process in which a single-stranded small RNA is incorporated within the RNA-initiated silencing complex (RISC). The assembly includes the maturation of the small RNA, the stabilization of the complex by accessory proteins of the RISC complex, duplex separation and the release of the second strand, forming a base-pairing complement complex that mediates gene silencing by small RNA.
Identifier: GO:0070922
Parent terms: is a protein-RNA complex assembly; part of regulatory ncRNA-mediated gene silencing
